# PMC5316868 F3

Organism: Homo sapiens
Source: Enrichr library PFOCR Pathways 2023
Set type: genes read from a pathway figure of a published paper
Resource: https://pfocr.wikipathways.org/

Genes (22):
- GLI1 (GLI family zinc finger 1)
- DVL1 (dishevelled segment polarity protein 1)
- SMO (smoothened, frizzled class receptor)
- HBB-BT
- DYNC1H1 (dynein cytoplasmic 1 heavy chain 1)
- EVC (EvC ciliary complex subunit 1)
- HBB-BS
- NF2 (NF2, moesin-ezrin-radixin like (MERLIN) tumor suppressor)
- HBB (hemoglobin subunit beta)
- TAFAZZIN (tafazzin, phospholipid-lysophospholipid transacylase)
- IFT172 (intraflagellar transport 172)
- LATS2 (large tumor suppressor kinase 2)
- WWC1 (WW and C2 domain containing 1)
- SHH (sonic hedgehog signaling molecule)
- APC (APC regulator of Wnt signaling pathway)
- DYNC2H1 (dynein cytoplasmic 2 heavy chain 1)
- MST1 (macrophage stimulating 1)
- SAV1 (salvador family WW domain containing protein 1)
- EVC2 (EvC ciliary complex subunit 2)
- SUFU (SUFU negative regulator of hedgehog signaling)
- PTCH2 (patched 2)
- PTCH1 (patched 1)

Study: PMC5316868
